Disease: symptomatic form of muscular dystrophy of Duchenne and Becker in female carriers
Species: Homo sapiens
Database: GenCC gene-disease validity submissions
Identifier: MONDO:0016097

Genes (1):
- DMD (dystrophin): supportive (x-linked, Orphanet)
